# Vaccinia virus Ankara soluble TNF receptor II precursor f1

Organism: Homo sapiens
Source: Enrichr library Virus-Host PPI P-HIPSTer 2020
Set type: human proteins that interact, or are predicted to interact, with a virus or viral protein
Resource: http://phipster.org/

Genes (51):
MEX3C, SQSTM1, TRIM28, STAT3, DYNLL1, ENAH, DIAPH1, BAG3, ARHGEF11, MAGOH, TNFRSF11A, EGFR, RBM15, KIR3DS1, VARS1, PFAS, LILRB2, DAAM1, DIDO1, ATM, BRCA1, MKRN3, GRB2, TNFRSF1A, YLPM1,
EZR, CCL5, FMNL1, EVL, ELAVL1, FASLG, B2M, TNFRSF14, CREBBP, LILRB1, SRPK2, VCAM1, WASF1, APP, PDE4D, STAT1, XRCC1, POU2F1, NAF1, CD8A, SRC, DTX3, NOS1, PAK1, FN1,
ARHGEF4
